# leukemia, myelogenous, chronic, bcr-abl positive

Organism: Homo sapiens
Source: Harmonizome dataset GAD Gene-Disease Associations
Set type: disease
Association: gene-disease associations curated from genetic association studies
Measurement: genetic association by data aggregation from genome-wide association and other genetic association studies

Genes (58):
ABCB1, ABCG2, ABL1, APAF1, BAX, BCL2, BCL2L11, BCL2L2, BCL6, BCR, BIRC5, CASP1, CASP10, CASP3, CASP7, CASP8, CASP9, CSF2, CSF3, CYP1A1, CYP2D6, CYP3A5, FAS, FASLG, FLT3,
GNB3, GSTM1, GSTP1, GSTT1, GZMB, HLA-A, HLA-B, HLA-DRB1, HLA-DRB3, HLA-DRB4, HLA-DRB5, IFNA1, IFNG, IFNGR1, IFNGR2, IL1A, IL1B, IL1R1, JAK2, JAK3, KDR, NQO1, ORM1, ORM2, PDCD1,
PTK2, SLC22A1, TNFRSF1B, TP53, ULK3, VEGFA, WT1, XIAP
